atrioventricular bundle cell differentiation
Homo sapiens, Gene Ontology annotations

The process in which a relatively unspecialized cell acquires the specialized structural and/or functional features of a cell of the atrioventricular bundle. These cells are specialized cardiomyocytes that transmit signals from the AV node to the cardiac Purkinje fibers.

Identifier: GO:0003167
Synonyms: AV bundle cell differentiation
Parent terms: is a His-Purkinje system cell differentiation; part of bundle of His development
Aspect: biological process
Evidence codes: IEA electronic annotation; ISS sequence or structural similarity

Genes annotated directly (2):
- TBX5 (T-box transcription factor 5): involved in, ISS; IEA
- IRX3 (iroquois homeobox 3): involved in, ISS; IEA
